FERMT2
Homo sapiens, miEAA, miRTarBase mature

microRNAs (23):
- hsa-miR-1-3p
- hsa-miR-1324
- hsa-miR-133a-5p
- hsa-miR-138-5p
- hsa-miR-1910-3p
- hsa-miR-200b-3p
- hsa-miR-21-5p
- hsa-miR-218-5p
- hsa-miR-2682-5p
- hsa-miR-30b-5p
- hsa-miR-3166
- hsa-miR-34b-5p
- hsa-miR-4299
- hsa-miR-4423-3p
- hsa-miR-449c-5p
- hsa-miR-4728-3p
- hsa-miR-6131
- hsa-miR-6511a-5p
- hsa-miR-6808-5p
- hsa-miR-6893-5p
- hsa-miR-8062
- hsa-miR-8084
- hsa-miR-940
